Toll-like receptor signaling pathway
Rattus norvegicus, miEAA, KEGG mature

microRNAs (17):
rno-miR-144-3p, rno-miR-199a-5p, rno-miR-344b-1-3p, rno-miR-27a-3p, rno-miR-29a-3p, rno-miR-24-3p, rno-miR-124-3p, rno-miR-146a-5p, rno-miR-350, rno-miR-203a-3p, rno-miR-384-5p, rno-miR-351-3p, rno-miR-181c-5p, rno-miR-30c-1-3p, rno-miR-21-5p, rno-miR-9a-5p, rno-miR-290
